ABa
Caenorhabditis elegans, WormBase anatomy annotations

embryonic cell

Identifier: WBbt:0005906
Parent terms: is a embryonic cell

Genes expressed here (33):
- par-2 (RING-type domain-containing protein): WBPaper00005115
- spn-4 (RRM domain-containing protein): WBPaper00005822
- era-1 (Embryonic mRna (mRNA) Anterior): WBPaper00046598
- skn-1 (BZIP domain-containing protein;Protein skinhead-1): WBPaper00001785
- neg-1 (Negative Effect on Gut development): WBPaper00046960
- sun-1 (Sun domain-containing protein 1): WBPaper00006526
- oma-1 (CCCH-type zinc finger protein oma-1): WBPaper00005930
- cdc-25.3 (M-phase inducer phosphatase cdc-25.3): WBPaper00064221
- gpa-16 (Guanine nucleotide-binding protein alpha-16 subunit): WBPaper00005822; WBPaper00026807
- hcp-3 (Histone H3-like centromeric protein hcp-3): uncertain, WBPaper00005281
- mex-3 (Growth-regulating factor;K Homology domain-containing protein): WBPaper00002572; WBPaper00002922
- mex-6 (Zinc finger protein mex-6): WBPaper00028569
- scc-1 (Sister chromatid cohesion protein 1): WBPaper00005937
- pes-10 (Patterned expression site protein 10): WBPaper00002526
- sld-2 (Ribosome biogenesis protein NOP53): WBPaper00060777
- alh-9 (Putative aldehyde dehydrogenase family 7 member A1 homolog): WBPaper00005281
- gld-1 (Female germline-specific tumor suppressor gld-1): WBPaper00002610
- glp-1 (glp-1/Notch intracellular domain): WBPaper00001941
- par-6 (Partitioning defective protein 6): WBPaper00005115; WBPaper00003385
- par-3 (PDZ domain-containing protein;Partitioning defective protein 3): WBPaper00005115
- wrm-1 (Armadillo repeat-containing protein wrm-1): WBPaper00026736
- ooc-5 (Torsin-like protein): WBPaper00005005
- ftt-2 (14-3-3 domain-containing protein;14-3-3-like protein 2): WBPaper00002793
- unc-59 (Septin): WBPaper00058988
- inx-3 (Innexin-3): WBPaper00005835
- mrg-1 (Mortality factor related protein 1): WBPaper00028985
- apx-1 (Anterior pharynx in excess protein 1;Delta-like protein;EGF-like domain-containing protein): WBPaper00002479
- klp-16 (Kinesin motor domain-containing protein): WBPaper00003965
- mes-3 (Polycomb protein mes-3): WBPaper00005019
- nhr-2 (Nuclear hormone receptor family member nhr-2): WBPaper00002779
- pal-1 (Homeobox protein pal-1): WBPaper00002573
- tres-1 (Treslin STD domain-containing protein): WBPaper00060777
- plp-1 (Transcriptional activator plp-1): WBPaper00032400
